Set: MRPS11
Species: Homo sapiens
Database: Enrichr library BioPlex 2017
Set type: proteins that physically interact with the named protein or belong to its complex
Resource: http://bioplex.hms.harvard.edu/

Genes (64):
- AFDN (afadin, adherens junction formation factor)
- AURKAIP1 (aurora kinase A interacting protein 1)
- CUL4A (cullin 4A)
- CUL4B (cullin 4B)
- CYB5R3 (cytochrome b5 reductase 3)
- DAP3 (death associated protein 3)
- DBT (dihydrolipoamide branched chain transacylase E2)
- DCAF5 (DDB1 and CUL4 associated factor 5)
- DDA1 (DET1 and DDB1 associated 1)
- DDX55 (DEAD-box helicase 55)
- DRAP1 (DR1 associated protein 1)
- E4F1 (E4F transcription factor 1)
- EDC4 (enhancer of mRNA decapping 4)
- ETF1 (eukaryotic translation termination factor 1)
- FNTB (farnesyltransferase, CAAX box, subunit beta)
- HNRNPR (heterogeneous nuclear ribonucleoprotein R)
- LETM1 (leucine zipper and EF-hand containing transmembrane protein 1)
- MCAT (malonyl-CoA-acyl carrier protein transacylase)
- MRPS10 (mitochondrial ribosomal protein S10)
- MRPS14 (mitochondrial ribosomal protein S14)
- MRPS15 (mitochondrial ribosomal protein S15)
- MRPS18B (mitochondrial ribosomal protein S18B)
- MRPS18C (mitochondrial ribosomal protein S18C)
- MRPS2 (mitochondrial ribosomal protein S2)
- MRPS21 (mitochondrial ribosomal protein S21)
- MRPS23 (mitochondrial ribosomal protein S23)
- MRPS24 (mitochondrial ribosomal protein S24)
- MRPS25 (mitochondrial ribosomal protein S25)
- MRPS26 (mitochondrial ribosomal protein S26)
- MRPS27 (mitochondrial ribosomal protein S27)
- MRPS28 (mitochondrial ribosomal protein S28)
- MRPS31 (mitochondrial ribosomal protein S31)
- MRPS33 (mitochondrial ribosomal protein S33)
- MRPS34 (mitochondrial ribosomal protein S34)
- MRPS35 (mitochondrial ribosomal protein S35)
- MRPS5 (mitochondrial ribosomal protein S5)
- MRPS7 (mitochondrial ribosomal protein S7)
- MRPS9 (mitochondrial ribosomal protein S9)
- NAA15 (N-alpha-acetyltransferase 15, NatA auxiliary subunit)
- NAA16 (N-alpha-acetyltransferase 16, NatA auxiliary subunit)
- NOA1 (nitric oxide associated 1)
- PCMTD1 (protein-L-isoaspartate (D-aspartate) O-methyltransferase domain containing 1)
- PSMF1 (proteasome inhibitor subunit 1)
- PTCD3 (pentatricopeptide repeat domain 3)
- PUS1 (pseudouridine synthase 1)
- RBM12 (RNA binding motif protein 12)
- RCBTB2 (RCC1 and BTB domain containing protein 2)
- RPRD1A (regulation of nuclear pre-mRNA domain containing 1A)
- RPS8 (ribosomal protein S8)
- SRP54 (signal recognition particle 54)
- STRBP (spermatid perinuclear RNA binding protein)
- SUPV3L1 (Suv3 like RNA helicase)
- TCEA1 (transcription elongation factor A1)
- TNIK (TRAF2 and NCK interacting kinase)
- TPD52 (tumor protein D52)
- TRA2A (transformer 2 alpha homolog)
- TRMT10B (tRNA methyltransferase 10B)
- WDTC1 (WD and tetratricopeptide repeats 1)
- ZBTB48 (zinc finger and BTB domain containing 48)
- ZC3H4 (zinc finger CCCH-type containing 4)
- ZFC3H1 (zinc finger C3H1-type containing)
- ZNF169 (zinc finger protein 169)
- ZNF324B (zinc finger protein 324B)
- ZNF331 (zinc finger protein 331)
